inner ear disease
Rattus norvegicus, Alliance of Genome Resources disease annotations

An auditory system disease that is located in the part of the ear that contains organs of the senses of hearing and equilibrium.

Identifier: DOID:2952
Synonyms: inner ear diseases; Labyrinth Disease; labyrinth diseases; labyrinthine disease
Parent terms: is a auditory system disease
Child terms with annotated genes: sensorineural hearing loss (323); otosclerosis (17); vestibular disease (25); otitis interna (1); cochlear disease (5)
Further genes annotated only to more specific terms: 336
Evidence codes: IEA electronic annotation

Associated genes (2):
- Cenpb (centromere protein B): implicated via orthology, IEA based on CENPB (Hsa)
- Trmu (tRNA mitochondrial 2-thiouridylase): implicated via orthology, IEA based on trmu (Dre)
